negative regulation of odontoblast differentiation
Rattus norvegicus, Gene Ontology annotations

Any process that stops, prevents or reduces the frequency, rate or extent of odontoblast differentiation.

Identifier: GO:1901330
Synonyms: down regulation of odontoblast differentiation; down-regulation of odontoblast differentiation; downregulation of odontoblast differentiation
Parent terms: is a inhibition of neuroepithelial cell differentiation; is a regulation of odontoblast differentiation
Regulates: negatively regulates odontoblast differentiation
Aspect: biological process
Evidence codes: ISO sequence orthology

Genes annotated directly (1):
- Msx1 (msh homeobox 1): involved in, ISO
